Compound: PD243462
Species: Homo sapiens
Database: Probes & Drugs

Targets (5):
- JAK3 (Janus kinase 3): biochemical pActivity 6.81
- KDR (kinase insert domain receptor): biochemical pActivity 8.22
- LCK (LCK proto-oncogene, Src family tyrosine kinase): biochemical pActivity 9.4
- MAPK14 (mitogen-activated protein kinase 14): biochemical pActivity 9.0
- TEK (TEK receptor tyrosine kinase): biochemical pActivity 7.68
